GO term: positive regulation of cell cycle process
Species: Gallus gallus
Database: Gene Ontology annotations
Description: Any process that increases the rate, frequency or extent of a cellular process that is involved in the progression of biochemical and morphological phases and events that occur in a cell during successive cell replication or nuclear replication events.
Identifier: GO:0090068
Parent terms: is a regulation of cell cycle process; is a positive regulation of cell cycle
Regulates: positively regulates cell cycle process
Child terms with annotated genes: positive regulation of nuclear cell cycle DNA replication (4); positive regulation of centrosome duplication (1); positive regulation of cytokinesis (24); positive regulation of DNA endoreduplication (2); positive regulation of meiotic nuclear division (6); positive regulation of mitotic nuclear division (23); positive regulation of sister chromatid cohesion (7); positive regulation of centriole replication (6); positive regulation of mitotic centrosome separation (2); positive regulation of chromosome segregation (14); positive regulation of G0 to G1 transition (2); positive regulation of mitotic cell cycle spindle assembly checkpoint (6); positive regulation of cell cycle phase transition (57); positive regulation of mitotic nuclear envelope disassembly (1); positive regulation of chromosome separation (16); positive regulation of spindle assembly (3)
Aspect: biological process
Evidence codes: IEA electronic annotation

Genes annotated directly (2):
- RCC1 (regulator of chromosome condensation 1): involved in, IEA
- CEP120 (centrosomal protein 120): involved in, IEA

Further genes annotated to more specific terms (129):
ADAM17 ADAMTS1 ANAPC5 ANAPC7 ANKRD17 ARF6 ATAD5 ATRX BECN1 BTC BUB1 CCND1 CCND2 CCND3 CCNE1 CD28 CDC14A CDC14B CDC16 CDC23 CDC25A CDC42 CDC6 CDC73 CENPJ
CIT CPSF3 CSPP1 CUL3 CXCR5 DBF4 DBF4B DDX11 DRD2 DTL DYNC1H1 DYNC1LI1 DYRK3 E2F7 E2F8 ECT2 EDN3 EGF EIF4G1 EPGN EREG EXOC7 FAM83D FBXO5 FEN1
FGF10 GEN1 GIPC1 GLI1 HNRNPU HSF1 HSF3 HSP90AA1 IGF1 IGF2 INO80 INSR KAT2B KIF14 KIF20B KLHL18 KMT2E LRP5 LSM10 LSM11 MAD2L1 MAD2L1BP MAP10 MAPK11 MAPK15
MTBP NCAPG NCAPG2 NDC80 NPM2 NPR2 NSFL1C NSMCE2 NUMA1 NUP62CL PAF1 PDGFRB PKP3 PLCB1 PLK1 PLSCR1 POC1B PRKCE RAB11A RAB11FIP3 RACGAP1 RAD18 RAD21 RAD51AP1 RAD51B
RB1 RCC2 RDX RGCC ROCK2 RPTOR RRM1 RRM2 RRM2B SASS6 SIRT2 SKA3 SLF1 SMC4 SMC5 SMC6 SPAST SSTR5 STIL STOX1 STRA8 STXBP4 TBX2 TGFA TPR
UBXN2B VPS4B WNK1 XRCC3
